Organism: Homo sapiens
Source: Gene Ontology annotations
Aspect: biological process
Evidence codes: IBA biological aspect of ancestor; IDA direct assay; IEA electronic annotation; ISS sequence or structural similarity

Genes annotated directly (2):
- HDDC2 (HD domain containing 2): involved in, IEA
- DNPH1 (2'-deoxynucleoside 5'-phosphate N-hydrolase 1): involved in, IDA PMID:25108359; IEA; ISS; IBA

Further genes annotated to more specific terms (16):
CDA, UPP1, NT5C3A, ADA, NT5C2, NT5C, UPB1, PNP, DPYS, NT5C1A, DPYD, UPP2, NT5M, GDA, XDH, TYMP

GO term: deoxyribonucleoside monophosphate catabolic process
The chemical reactions and pathways resulting in the breakdown of a deoxyribonucleoside monophosphate, a compound consisting of a nucleobase linked to a deoxyribose sugar esterified with phosphate on the sugar.
Identifier: GO:0009159
Synonyms: deoxyribonucleoside monophosphate breakdown; deoxyribonucleoside monophosphate catabolism; deoxyribonucleoside monophosphate degradation
Parent terms: is a nucleoside monophosphate catabolic process
Child terms with annotated genes: purine deoxyribonucleoside monophosphate catabolic process (9); pyrimidine deoxyribonucleoside monophosphate catabolic process (10)
